Organism: Schizosaccharomyces pombe
Source: Gene Ontology annotations
Aspect: cellular component
Evidence codes: IBA biological aspect of ancestor; IEA electronic annotation; ISO sequence orthology

Genes annotated directly (3):
- eaf6: part of, IEA
- gcn5: part of, IBA
- hat1: part of, ISO

Further genes annotated to more specific terms (38):
- hfi1 (SAGA complex subunit Hfi1/Ada1)
- vid21
- spt7 (SAGA complex bromodomain subunit Spt7)
- tra2 (phosphatidylinositol kinase-like protein Tra2)
- pdp1 (PWWP domain protein Pdp1)
- mst2
- alp5 (chromatin-remodeling complex subunit Arp4)
- taf9 (SAGA complex/transcription factor TFIID complex subunit Taf9)
- alp13
- tra1 (SAGA complex, phosphatidylinositol pseudokinase subunit Tra1)
- spt20 (SAGA complex subunit Spt20)
- epl1
- png1 (chromatin modification-related protein)
- ptf2 (protein ptf2)
- spt8 (SAGA complex subunit Spt8)
- yaf9 (NuA4 and Swr1 complex YEATS family subunit Yaf9)
- taf6 (TATA-binding protein-associated factor TAF6)
- sgf73 (SAGA complex deubiquitinating submodule subunit Sgf73)
- swd3 (Set1C complex WD repeat protein Swd3)
- mst1
- pdp3 (PWWP domain-containing protein)
- taf5 (transcription initiation factor TFIID subunit 5)
- png2 (chromatin modification family protein Png2)
- sus1 (SAGA complex deubiquitinating submodule subunit, TREX complex subunit Sus1)
- taf10 (SAGA complex/transcription factor TFIID complex subunit Taf10)
- ngg1 (SAGA complex subunit Ngg1/Ada3)
- bdc1 (bromodomain-containing protein 1)
- sgf29 (SAGA complex subunit Sgf29)
- ada2 (SAGA complex subunit Ada2)
- act1 (actin)
- ubp8 (SAGA complex ubiquitin Ubp8)
- sgf11 (SAGA complex deubiquitinating submodule subunit Sgf11)
- eaf7
- taf12 (SAGA complex/transcription factor TFIID complex subunit A Taf12)
- swc4
- spt3 (SAGA complex subunit Spt3)
- nto1
- pdp2 (PWWP domain containing protein)

GO term: histone acetyltransferase complex
A protein complex that possesses histone acetyltransferase activity.
Identifier: GO:0000123
Synonyms: histone acetylase complex
Parent terms: is a protein acetyltransferase complex; part of chromatin
Child terms with annotated genes: SAGA-type complex (19); H3 histone acetyltransferase complex (7); H4 histone acetyltransferase complex (15)
